Organism: Homo sapiens
Source: TransmiR v3, ChIP-seq

Level 1: binding at a predicted promoter (9):
- hsa-mir-6724-2
- hsa-mir-12136
- hsa-mir-10396b
- hsa-mir-6724-1
- hsa-mir-6846
- hsa-mir-6724-3
- hsa-mir-3648-1
- hsa-mir-10401
- hsa-mir-6724-4

Transcription factor: ILK (integrin linked kinase)
